Gene set: KCNJ12
Species: Homo sapiens
Database: Harmonizome dataset Pathway Commons Protein-Protein Interactions
Description: potassium channel, inwardly rectifying subfamily J, member 12. This gene encodes an inwardly rectifying K+ channel which may be blocked by divalent cations. This protein is thought to be one of multiple inwardly rectifying channels which contribute to the cardiac inward rectifier current (IK1). The gene is located within the Smith-Magenis syndrome region on chromosome 17. [provided by RefSeq, Jul 2008] (NCBI Entrez Gene Database, 3768)
Link: http://www.ncbi.nlm.nih.gov/gene/3768
Set type: interacting protein
Association: protein-protein associations from low-throughput or high-throughput protein-protein interaction data
Measurement: association by data aggregation

Genes (19):
ABLIM1, APBA1, CASK, DLG1, DLG2, DLG3, DLG4, DMD, DTNA, HNF4A, LIN7A, LIN7B, LIN7C, PALS2, PRKACA, SNTA1, SNTB1, SNTB2, UBC
